Organism: Homo sapiens
Source: DisGeNET, all sources
Class: Disease or Syndrome

Score 0.3 or more (5):
- DHCR24 (24-dehydrocholesterol reductase)
- HMGCR (3-hydroxy-3-methylglutaryl-CoA reductase)
- LDLR (low density lipoprotein receptor)
- LSS (lanosterol synthase)
- FLOT1 (flotillin 1)

Score below 0.1, mostly text-mined (17):
IL10, IFNG, CXCL9, MMP7, MMP9, MYD88, P2RX7, CCL2, TLR1, TLR2, TNF, RAB7A, ATG5, SMUG1, NOD2, TLR10, MAP1LC3A

Disease: Chronic Q Fever
UMLS: C1443892
